GO term: DNA replication, synthesis of primer
Species: Bos taurus
Database: Gene Ontology annotations
Description: The synthesis of a short nucleotide polymer using one strand of unwound DNA as a template. The product is usually a RNA molecule between 4-15 nucleotides long that provides a free 3'-OH that can be extended by DNA-directed DNA polymerases. In certain conditions, for example in response to DNA damage, some primases synthesize a DNA primer.
Identifier: GO:0006269
Parent terms: is a RNA biosynthetic process; part of DNA-templated DNA replication
Aspect: biological process
Evidence codes: IEA electronic annotation

Genes annotated directly: involved in, IEA (6):
- HELB (DNA helicase B)
- POLA1 (DNA polymerase alpha 1, catalytic subunit)
- PRIM1 (DNA primase subunit 1)
- PRIM2 (DNA primase subunit 2)
- PRIMPOL (primase and DNA directed polymerase)
- TWNK (twinkle mtDNA helicase)
